sperm flagellum assembly
Caenorhabditis elegans, Gene Ontology annotations

The assembly and organization of the sperm flagellum, the microtubule-based axoneme and associated structures that are part of a sperm flagellum (or cilium).

Identifier: GO:0120316
Parent terms: is a developmental process involved in reproduction; is a motile cilium assembly; part of spermatid development; part of flagellated sperm motility
Child terms with annotated genes: sperm axoneme assembly (1)
Aspect: biological process
Evidence codes: IBA biological aspect of ancestor

Genes annotated directly (1):
- dhc-3 (Dynein Heavy Chain): involved in, IBA

Further genes annotated to more specific terms (1):
- cfap-20 (Cilia- and flagella-associated protein 20)
